Organism: Homo sapiens
Source: Enrichr library ARCHS4 TFs Coexp
Set type: genes whose expression correlates most with the named gene across public RNA-seq samples
Resource: http://amp.pharm.mssm.edu/archs4

Genes (299):
ACAA1, GPC3, CCDC183, GLYCTK, TTC36, SLC38A4, NR5A1, RP11-385J1.3, UROC1, HPX, PAQR9, HLF, TM4SF5, FETUB, F12, ABCC6P1, NOTUM, ASL, F11, RNASE4, FGFR4, UGT2B10, ORM1, CPE, SLC13A5,
GLTPD2, ITIH1, AADAC, C11orf52, KCNK16, APOC2, CYP4A22, AZGP1P1, DQX1, GCGR, TRIM50, PIPOX, MASP2, FAM20A, RARRES2, MST1L, FGA, ARSL, RAB17, GC, GDF15, GYS2, HGD, SLC39A5, C2,
C9, SLC26A1, NPC1L1, REG1A, EPS8L2, A1BG, F7, AKR7A3, CTRB2, ELAPOR1, C5, ADH6, PCK2, PKLR, TTR, SERPINF2, SERPINC1, LRP5, KHK, ADH1C, CPN1, GPT2, APOA5, RGN, DHRS2,
TAT, INHBC, APOB, FAM3B, C8G, BHMT2, PLG, GPRC5C, ACSM2A, MATN3, MST1, AGFG2, C4BPA, F13B, BEND7, HAAO, CHRD, VTN, APOA2, PEG3, CHGB, GCG, SLC41A2, APCS, ABCC2,
FTCD, SHBG, F9, APOM, ASPDH, C3P1, FAP, ITIH2, PCSK2, SLCO1B1, CYP2B6, TMPRSS6, C3, AC208162.1, SARDH, C4A, APOE, RNF128, C8B, CYSTM1, MST1P2, REG1CP, MAT1A, DMGDH, MLXIPL,
FMO5, ALB, RP11-407N17.3, SERPINA7, PAH, GOLT1A, HYAL1, ISM2, TF, RRBP1, AFM, ACSM5, PGAP6, KNG1, RTKN, FOXA3, SLC43A1, ABCB4, HAO1, ITIH3, ERLN, TM4SF4, PRODH2, AGT, SLC17A2,
PEMT, C2orf72, MIA2, PROC, SLC22A1, CHDH, PCBD1, GLS2, LCAT, ADH4, GNMT, SERPINA10, CYP4F2, CTRB1, SLC22A7, EPHX2, CFHR3, TRIM15, CFHR4, ACOX2, CFHR2, SCARB1, AOX1, GCKR, SLC17A9,
PCSK6, ARG1, SERPINA11, C4B_2, COL27A1, SLC22A10, GEMIN8P4, CYP2D6, ERBB3, SEMA4G, FGG, FGL1, AMBP, ALDH4A1, SERPINA5, INS-IGF2, NEU4, RBP4, NR1I2, PON1, AC005077.14, RELN, C6, APOH, APOF,
MBL2, APOC4, POR, RP4-608O15.3, HNF4A, APOC1, TMEM176B, SLC2A2, SERPINA4, EHHADH, SERPINA1, FABP1, SAA4, SERPINA6, KANK1, SLC25A47, CP, TMEM176A, PROZ, TMEM37, BPIFB2, ABCG5, VWCE, LRRC3, A2M,
DUSP9, IGFBP1, ABCC6, A1CF, RP11-903H12.5, AC225828.1, NKD1, HSD17B6, EXOC3L4, HPR, HPD, G6PC1, HNMT, PCYT2, CYP4A11, SP5, C8A, ASPG, SLC38A3, DPYS, SSR4, ORM2, CRYL1, VIL1, HRG,
SCG5, EVA1A, SPINK1, AC254847.1, CFI, ADH1A, TMEM45B, APOC4-APOC2, ASGR1, EPB41L4B, AGMAT, UGT2B7, SLC39A14, F10, HEPACAM2, HP, UGT1A3, CYP8B1, ACSM2B, NR1H4, ANG, ITIH4, SOAT2, MAN1A1, DEPP1,
IGF2, KAAG1, SMLR1, CPN2, GJB1, HGFAC, NAA20, F5, ABCG8, HPN, SERPIND1, AHSG, ANGPTL8, CPB2, BAAT, SULT2A1, TFR2, HAO2, ASGR2, AGXT, PCK1, C1RL, PGLYRP2, SERPINA3

Gene set: NR0B2 human tf ARCHS4 coexpression
